Gene list: potassium channel inhibitor activity
Species: Homo sapiens
Database: Harmonizome dataset GO Molecular Function Annotations
Description: Stops, prevents, or reduces the activity of a potassium channel. (Gene Ontology, GO_0019870)
Link: http://amigo.geneontology.org/amigo/term/GO:0019870
Set type: molecular function
Association: gene-molecular function associations from curated gene annotations
Measurement: association by literature curation

Genes (8):
- CAV1 (caveolin 1)
- CAV3 (caveolin 3)
- ENSA (endosulfine alpha)
- KCNA5 (potassium voltage-gated channel subfamily A member 5)
- KCNK2 (potassium two pore domain channel subfamily K member 2)
- NEDD4L (NEDD4 like E3 ubiquitin protein ligase)
- PRPF18 (pre-mRNA processing factor 18)
- RASA1 (RAS p21 protein activator 1)
